Structure: head (part 1 of 4)
Species: Mus musculus
Database: Alliance of Genome Resources curated wild-type expression
Identifier: EMAPA:31858
Parent terms: is a body region; part of craniocervical region
Child terms with annotated genes: future brain (9282); head mesenchyme (882); ear (3191); eye (6731); nose (4024); brain (11319); cranium (2063); cranial muscle (232); face (2830); future pituitary (165); head bone (1215); head blood vessel (106); head skin (66); head surface ectoderm (255); craniofacial suture (67)
Aspect: anatomical structure
Further genes annotated only to more specific terms: 11067

Genes expressed here (1772):
- 1700012B09Rik: (TS20, RT-PCR) PMID:28666954
- 4930529C04Rik: (TS21, RNA in situ) PMID:15618518
- 4930555K19Rik: (TS21, RNA in situ) PMID:15618518
- Aars1: (TS21, RT-PCR) PMID:18228065
- Abcb10 (ATP-binding cassette, sub-family B member 10): (TS21, RNA in situ) PMID:10835348
- Abcd1: (TS20, northern) PMID:10504404; (TS22, northern) PMID:10504404
- Abcd2 (ATP-binding cassette, sub-family D member 2): (TS22, northern) PMID:10504404; (TS20, northern) PMID:10504404
- Abcd3: (TS20, northern) PMID:10504404; (TS22, northern) PMID:10504404
- Abcd4: (TS22, northern) PMID:10504404; (TS20, northern) PMID:10504404
- Abi1: (TS24, western) PMID:10995551; (TS23, western) PMID:10995551; 3 more
- Abi2 (abl interactor 2): (TS21, western) PMID:10995551; (TS23, western) PMID:10995551; 2 more
- Abl1: (TS22, western) PMID:10995551; (TS21, western) PMID:10995551; 2 more
- Ablim1: (TS15, RNA in situ) PMID:20487527; (TS13, RNA in situ) PMID:20487527; 1 more
- Abtb2: (TS21, RNA in situ) PMID:15618518
- Acaa1a: (TS19, western) PMID:11171065; (TS19, northern) PMID:11171065
- Acd (adrenocortical dysplasia): (TS19, RNA in situ) PMID:19660449
- Acox1 (acyl-Coenzyme A oxidase 1, palmitoyl): (TS20, northern) PMID:9559670; (TS20, northern) PMID:10672038; 8 more
- Acss2: (TS15, RNA in situ) PMID:12049778
- Actb: (TS21, immunohistochemistry) PMID:17082189
- Acvr1b: (TS20, RNA in situ) PMID:7577669
- Acvr2b (activin receptor IIB): (TS18, RT-PCR) PMID:15615879; (TS17, RT-PCR) PMID:15615879
- Adam23: (TS25, RT-PCR) PMID:24589776
- Adamts20 (ADAM metallopeptidase with thrombospondin type 1 motif 20): (TS20, RNA in situ) PMID:12925592
- Adamtsl4: (TS21, RT-PCR) PMID:12706885; (TS22, RT-PCR) PMID:12706885
- Adcyap1: (TS15, RNase protection) PMID:8958577; (TS20, RNase protection) PMID:8958577; 1 more
- Adcyap1r1: (TS20, RT-PCR) PMID:8892388; (TS23, RNase protection) PMID:8958577; 6 more
- Adgra2 (adhesion G protein-coupled receptor A2): (TS19, knock-in reporter) PMID:21282641
- Adgre1 (adhesion G protein-coupled receptor E1): (TS19, immunohistochemistry) PMID:34604235
- Adgrg6 (adhesion G protein-coupled receptor G6): (TS16, RNA in situ) PMID:15189448; (TS14, RNA in situ) PMID:15189448
- Adh7: (TS26, RNA in situ) PMID:16047160
- Adra2a: (TS19, RNA in situ) PMID:9415717
- Ago3 (argonaute RISC catalytic subunit 3): (TS22, RNA in situ) PMID:16036130
- Agrn: (TS26, northern) PMID:8653788
- Ahctf1: (TS21, RNA in situ) PMID:15618518
- Ahr: (TS21, RNA in situ) PMID:15618518; (TS23, RNA in situ) PMID:9545558
- Aip: (TS27, RNA in situ) PMID:15618518; (TS21, RNA in situ) PMID:15618518
- Ajuba: (TS21, RNA in situ) PMID:15618518; (TS27, RNA in situ) PMID:15618518
- Akr1a1: (TS21, RNA in situ) PMID:10842086; (TS19, RNA in situ) PMID:10842086; 1 more
- Aldh1a1: (TS19, RNA in situ) PMID:10906479
- Aldh1a2: (TS13, RNA in situ) PMID:21930923; (TS13, RNA in situ) PMID:9106168; 1 more
- Aldh1a3: (TS14, RNA in situ) PMID:10906479; (TS13, RNA in situ) PMID:10906479; 5 more
- Als2: (TS26, western) PMID:15686953
- Alx1: (TS17, RNA in situ) PMID:19598128; (TS15, RT-PCR) PMID:41850652; 3 more
- Alx3: (TS22, RNA in situ) PMID:9676189; (TS21, RNA in situ) PMID:41253813; 9 more
- Alx4: (TS17, RNA in situ) PMID:11641221; (TS17, RNA in situ) PMID:12124942; 3 more
- Ambn: (TS26, northern) PMID:10675334
- Amelx (amelogenin, X-linked): (TS24, RT-PCR) PMID:19097165; (TS25, RT-PCR) PMID:19097165; 7 more
- Amh: (TS20, RT-PCR) PMID:19359476; (TS19, RNase protection) PMID:8541848
- Amotl1: (TS22, RT-PCR) PMID:30375152
- Anapc11: (TS21, RNA in situ) PMID:15618518
- Angpt1: (TS20, northern) PMID:15531367
- Angpt2: (TS19, RT-PCR) PMID:38237079
- Ankfy1: (TS21, RNA in situ) PMID:15618518; (TS27, RNA in situ) PMID:15618518
- Ano1: (TS21, RNA in situ) PMID:19059364
- Ano10: (TS20, RNA in situ) PMID:19059364; (TS13, RNA in situ) PMID:19059364; 1 more
- Ano3: (TS19, RNA in situ) PMID:19059364
- Ano6: (TS19, RNA in situ) PMID:19059364; (TS22, RNA in situ) PMID:19059364; 1 more
- Ano8 (anoctamin 8): (TS19, RNA in situ) PMID:19059364; (TS20, RNA in situ) PMID:19059364; 1 more
- Ap1g1 (adaptor protein complex AP-1, gamma 1 subunit): (TS22, western) PMID:22291915
- Ap4e1: (TS20, knock-in reporter) PMID:24194600
- Apbb1: (TS22, RNA in situ) PMID:26258302
- Arf2: (TS17, RT-PCR) PMID:15690355
- Arfgap2: (TS21, RNA in situ) PMID:15618518
- Arhgap29: (TS22, immunohistochemistry) PMID:23008150; (TS17, RNA in situ) PMID:23008150
- Arid1a: (TS27, RNA in situ) PMID:15618518; (TS21, RNA in situ) PMID:15618518
- Arid3a: (TS21, RNA in situ) PMID:15618518
- Arid3b: (TS27, RNA in situ) PMID:15618518; (TS21, RNA in situ) PMID:15618518
- Arid5b (AT-rich interaction domain 5B): (TS27, RNA in situ) PMID:15618518; (TS21, RNA in situ) PMID:15618518; 1 more
- Arnt: (TS23, RNA in situ) PMID:9545558; (TS27, RNA in situ) PMID:15618518; 1 more
- Arnt2: (TS23, RNA in situ) PMID:9545558; (TS27, RNA in situ) PMID:15618518; 1 more
- Arx: (TS17, northern) PMID:9256348
- Asb4: (TS23, RT-PCR) PMID:11820791
- Ascl1: (TS23, RT-PCR) PMID:16371653; (TS21, RT-PCR) PMID:23415800; 2 more
- Ascl5: (TS21, RNA in situ) PMID:15618518
- Asf1b: (TS27, RNA in situ) PMID:15618518; (TS21, RNA in situ) PMID:15618518
- Asns: (TS21, RT-PCR) PMID:18228065
- Asph: (TS17, RT-PCR) PMID:16104381
- Aspm: (TS22, northern) PMID:12351193; (TS24, northern) PMID:12351193; 1 more
- Atcayos: (TS17, RNA in situ) PMID:31784461
- Atf2: (TS27, RNA in situ) PMID:15618518; (TS21, RNA in situ) PMID:15618518
- Atf3: (TS27, RNA in situ) PMID:15618518; (TS21, RNA in situ) PMID:15618518
- Atf4: (TS21, RT-PCR) PMID:18228065; (TS21, western) PMID:18228065; 2 more
- Atf5: (TS21, RNA in situ) PMID:15618518; (TS21, RT-PCR) PMID:18228065
- Atf6b: (TS27, RNA in situ) PMID:15618518; (TS21, RNA in situ) PMID:15618518
- Atmin: (TS22, northern) PMID:22167198
- Atoh1: (TS27, RNA in situ) PMID:15618518; (TS21, RNA in situ) PMID:15618518
- Atoh7: (TS21, RNA in situ) PMID:15618518
- Atoh8: (TS27, RNA in situ) PMID:15618518; (TS21, RNA in situ) PMID:15618518
- Atp1a1: (TS21, RNA in situ) PMID:15618518
- Atp1b1: (TS13, RNA in situ) PMID:42093611; (TS13, RNA in situ); 2 more
- Atp6v0a4: (TS20, knock-in reporter) PMID:24194600
- Atp6v0e2: (TS21, RNA in situ) PMID:15618518; (TS27, RNA in situ) PMID:15618518
- Atp6v1b2: (TS17, RNA in situ) PMID:14720510
- Atp8b3: (TS26, RT-PCR) PMID:12652657
- Atp9a (ATPase, class II, type 9A): (TS22, RT-PCR) PMID:11161784; (TS20, RT-PCR) PMID:11161784
- Atrx: (TS19, RNA in situ) PMID:21672208
- Atxn1: (TS21, RNA in situ) PMID:15618518
- Axin2: (TS13, RNA in situ) PMID:18045842
- AY074887: (TS19, western) PMID:16963447
- B3gnt2: (TS19, northern) PMID:11210191
- Bach1: (TS27, RNA in situ) PMID:15618518; (TS21, RNA in situ) PMID:15618518
- Bach2: (TS27, RNA in situ) PMID:15618518; (TS21, RNA in situ) PMID:15618518
- Bad: (TS14, RT-PCR) PMID:12915712
- Bag3 (BCL2-associated athanogene 3): (TS22, western) PMID:10597216; (TS26, western) PMID:10597216
- Bak1: (TS17, RT-PCR) PMID:15615879; (TS18, RT-PCR) PMID:15615879
- Barhl1: (TS21, RNA in situ) PMID:15618518; (TS27, RNA in situ) PMID:15618518
- Barhl2: (TS17, RT-PCR) PMID:16893423
- Barx1: (TS17, RNA in situ) PMID:9122247; (TS15, RNA in situ) PMID:9122247; 2 more
- Barx2: (TS27, RNA in situ) PMID:15618518; (TS21, RNA in situ) PMID:15618518; 2 more
- Bax: (TS14, RT-PCR) PMID:12915712; (TS18, RT-PCR) PMID:15615879; 1 more
- Baz1a (bromodomain adjacent to zinc finger domain 1A): (TS21, RNA in situ) PMID:15618518
- Baz1b: (TS21, RNA in situ) PMID:15618518
- Baz2a: (TS21, RNA in situ) PMID:15618518; (TS27, RNA in situ) PMID:15618518
- Baz2b: (TS27, RNA in situ) PMID:15618518; (TS21, RNA in situ) PMID:15618518
- Bbx: (TS27, RNA in situ) PMID:15618518; (TS21, RNA in situ) PMID:15618518
- Bcl11a: (TS21, RNA in situ) PMID:15618518
- Bcl11b (B cell leukemia/lymphoma 11B): (TS21, RNA in situ) PMID:15618518; (TS27, RNA in situ) PMID:15618518
- Bcl2: (TS14, RT-PCR) PMID:12915712; (TS23, western) PMID:8402909
- Bcl6: (TS21, RNA in situ) PMID:15618518; (TS27, RNA in situ) PMID:15618518
- Bfsp1: (TS17, RT-PCR) PMID:15615879; (TS18, RT-PCR) PMID:15615879
- Bglap: (TS27, northern) PMID:11472836
- Bglap2: (TS27, northern) PMID:11472836
- Bhlhe22: (TS27, RNA in situ) PMID:15618518
- Bhlhe40: (TS15, RT-PCR) PMID:11741941; (TS17, RT-PCR) PMID:11741941; 2 more
- Bicd2 (BICD cargo adaptor 2): (TS21, western) PMID:20360680; (TS27, western) PMID:20360680; 2 more
- Bicdl1: (TS26, western) PMID:20360680; (TS21, western) PMID:20360680; 2 more
- Bid: (TS20, northern) PMID:9721221; (TS26, northern) PMID:9721221
- Birc5: (TS27, RNA in situ) PMID:15618518; (TS21, RNA in situ) PMID:15618518
- Bmal1: (TS27, RNA in situ) PMID:15618518; (TS21, RNA in situ) PMID:15618518
- Bmi1: (TS23, northern) PMID:9009205; (TS13, RNA in situ) PMID:25922517; 4 more
- Bmp2: (TS17, RNA in situ) PMID:19393343; (TS11, RNA in situ) PMID:7657163; 3 more
- Bmp4: (TS17, knock-in reporter) PMID:24052814; (TS17, RNA in situ) PMID:18985738; 2 more
- Bmp6: (TS20, western) PMID:8421061
- Bmp7: (TS13, RNA in situ) PMID:19393343
- Bmpr1a (bone morphogenetic protein receptor, type 1A): (TS23, RT-PCR) PMID:12421925
- Bmpr1b (bone morphogenetic protein receptor, type 1B): (TS15, RNA in situ) PMID:19393343; (TS17, RNA in situ) PMID:19393343; 1 more
- Bmpr2: (TS23, RT-PCR) PMID:12421925; (TS13, RNA in situ) PMID:19393343
- Bnc2: (TS24, knock-in reporter) PMID:19706529; (TS22, knock-in reporter) PMID:19706529
- Bok: (TS15, RT-PCR) PMID:11741941; (TS13, RT-PCR) PMID:11741941; 1 more
- Bop1: (TS21, RNA in situ) PMID:15618518
- Brap: (TS21, RNA in situ) PMID:15618518
- Brca1: (TS15, RT-PCR) PMID:24913804; (TS13, RT-PCR) PMID:24913804
- Brca2: (TS15, RT-PCR) PMID:24913804; (TS13, RT-PCR) PMID:24913804
- Brd2: (TS27, RNA in situ) PMID:15618518; (TS21, RNA in situ) PMID:15618518
- Brd3: (TS21, RNA in situ) PMID:15618518; (TS27, RNA in situ) PMID:15618518
- Brd4 (bromodomain containing 4): (TS21, RNA in situ) PMID:15618518; (TS27, RNA in situ) PMID:15618518
- Brd7: (TS21, RNA in situ) PMID:15618518; (TS27, RNA in situ) PMID:15618518
- Brpf1: (TS27, RNA in situ) PMID:15618518; (TS21, RNA in situ) PMID:15618518
- Brwd1: (TS17, RNA in situ) PMID:12889071
- Bspry: (TS21, RNA in situ) PMID:15618518
- Btbd7: (TS21, RNA in situ) PMID:15618518
- Btf3: (TS27, RNA in situ) PMID:15618518; (TS21, RNA in situ) PMID:15618518
- C2: (TS21, RT-PCR) PMID:8138038; (TS20, RT-PCR) PMID:8138038
- C3 (complement component 3): (TS21, RT-PCR) PMID:8138038; (TS20, RT-PCR) PMID:8138038
- C4b: (TS21, RT-PCR) PMID:8138038; (TS20, RT-PCR) PMID:8138038
- Cacng2: (TS22, RT-PCR) PMID:15677329; (TS20, RT-PCR) PMID:15677329
- Cacng4: (TS22, RT-PCR) PMID:15677329; (TS20, RT-PCR) PMID:15677329; 1 more
- Camsap1: (TS17, RNA in situ) PMID:36283405
- Carm1: (TS20, western) PMID:12756295; (TS15, RNA in situ) PMID:19598128; 1 more
- Cars1: (TS21, RT-PCR) PMID:18228065
- Cask (calcium/calmodulin dependent serine protein kinase): (TS21, northern) PMID:9787075; (TS20, northern) PMID:9787075; 2 more
- Casp2: (TS18, northern) PMID:1378265; (TS16, northern) PMID:1378265
- Casp3: (TS14, western) PMID:12915712; (TS24, western) PMID:29203883
- Cat: (TS19, RT-PCR) PMID:37569637
- Cavin1: (TS27, RNA in situ) PMID:15618518; (TS21, RNA in situ) PMID:15618518
- Cbx1: (TS22, northern); (TS26, northern); 1 more
- Cbx3 (chromobox 3): (TS26, northern); (TS20, northern); 1 more
- Ccdc117: (TS15, RNA in situ) PMID:30742009
- Cck (cholecystokinin): (TS20, knock-in reporter) PMID:24194600
- Cckar: (TS23, RT-PCR) PMID:10860839
- Cckbr: (TS22, RT-PCR) PMID:10860839; (TS23, RT-PCR) PMID:10860839
- Ccn5: (TS22, RT-PCR) PMID:18481203
- Ccna2: (TS17, RT-PCR) PMID:25664857
- Ccnd1: (TS12, RNA in situ) PMID:9603423; (TS17, RT-PCR) PMID:25664857
- Ccnd3: (TS12, RNA in situ) PMID:9603423
- Ccne1: (TS17, RT-PCR) PMID:25664857
- Ccne2: (TS13, RT-PCR) PMID:15799026
- Ccnl1: (TS13, RT-PCR) PMID:15799026
- Cct3: (TS13, RNA in situ) PMID:15703188
- Cd44: (TS15, immunohistochemistry) PMID:7507029; (TS20, western) PMID:7507029
- Cd96: (TS15, RNA in situ) PMID:17847009; (TS16, RNA in situ) PMID:17847009
- Cdc20: (TS21, western) PMID:10781944
- Cdc27: (TS17, RT-PCR) PMID:15690355
- Cdc45: (TS20, RNA in situ) PMID:10051334; (TS22, RNA in situ) PMID:10051334
- Cdc5l: (TS27, RNA in situ) PMID:15618518; (TS21, RNA in situ) PMID:15618518
- Cdca4: (TS22, RNA in situ) PMID:16546331; (TS21, RNA in situ) PMID:16546331; 1 more
- Cdh1: (TS12, knock-in reporter) PMID:18515427
- Cdh10: (TS20, RT-PCR) PMID:22102170
- Cdh11: (TS20, RT-PCR) PMID:22102170
- Cdh12: (TS20, RT-PCR) PMID:22102170
- Cdh15: (TS20, RT-PCR) PMID:33527978
- Cdh18: (TS21, RNase protection) PMID:10328938; (TS25, RNase protection) PMID:10328938; 4 more
- Cdh19 (cadherin 19, type 2): (TS15, RT-PCR) PMID:22102170; (TS20, RT-PCR) PMID:22102170
- Cdh2: (TS20, RT-PCR) PMID:33527978
- Cdh20: (TS15, RT-PCR) PMID:22102170; (TS20, RNase protection) PMID:10433813; 4 more
- Cdh22: (TS20, RT-PCR) PMID:22102170; (TS15, RT-PCR) PMID:22102170
- Cdh24: (TS20, RT-PCR) PMID:22102170
- Cdh3: (TS19, RNA in situ) PMID:15805154; (TS17, RNA in situ) PMID:15805154
- Cdh4: (TS24, northern) PMID:7493641
- Cdh5: (TS20, RT-PCR) PMID:25290738; (TS17, RT-PCR) PMID:25290738; 3 more
- Cdh6: (TS20, RT-PCR) PMID:22102170; (TS15, RT-PCR) PMID:22102170
- Cdh7: (TS20, RT-PCR) PMID:22102170
- Cdh8: (TS20, RT-PCR) PMID:22102170
- Cdh9: (TS15, RT-PCR) PMID:22102170; (TS20, RT-PCR) PMID:22102170
- Cdk13: (TS20, knock-in reporter) PMID:39556044
- Cdkn1a: (TS17, RT-PCR) PMID:25664857; (TS14, RT-PCR) PMID:12915712
- Cdkn1b: (TS17, RT-PCR) PMID:25664857
- Cdkn2a: (TS17, RT-PCR) PMID:25664857
- Cdon: (TS13, RNA in situ) PMID:10974670
- Cdx1: (TS13, immunohistochemistry) PMID:19328777
- Ceacam11: (TS22, RT-PCR) PMID:24391757
- Ceacam12: (TS22, RT-PCR) PMID:24391757
- Cebpg: (TS21, RNA in situ) PMID:15618518; (TS27, RNA in situ) PMID:15618518
- Cecr2 (CECR2, histone acetyl-lysine reader): (TS13, RT-PCR) PMID:20589882; (TS14, RT-PCR) PMID:20589882
- Celf1: (TS18, knock-in reporter) PMID:17130239; (TS22, western) PMID:11158314; 1 more
- Celf2: (TS22, western) PMID:11158314
- Celf4: (TS22, western) PMID:11158314
- Cenpb: (TS21, RNA in situ) PMID:15618518
- Cenpf: (TS15, northern) PMID:10373470; (TS24, northern) PMID:10373470
- Cfdp1: (TS22, RNA in situ) PMID:10415329
- Chd4: (TS21, RNA in situ) PMID:15618518
- Chd7: (TS17, RT-PCR) PMID:16104381
- Chd8: (TS17, RNA in situ) PMID:15367660
- Chmp2b (charged multivesicular body protein 2B): (TS15, immunohistochemistry) PMID:37573008; (TS17, immunohistochemistry) PMID:37573008
- Chmp4b: (TS17, immunohistochemistry) PMID:37573008; (TS15, immunohistochemistry) PMID:37573008
- Chmp6: (TS15, immunohistochemistry) PMID:37573008; (TS17, immunohistochemistry) PMID:37573008
- Chmp7 (charged multivesicular body protein 7): (TS15, immunohistochemistry) PMID:37573008; (TS17, immunohistochemistry) PMID:37573008
- Chrd: (TS12, RNA in situ) PMID:20730911; (TS23, RT-PCR) PMID:12421925; 1 more
- Chrna2 (cholinergic receptor nicotinic alpha 2 subunit): (TS19, northern) PMID:10095079; (TS21, northern) PMID:10095079
- Chrna3: (TS21, northern) PMID:10095079; (TS19, northern) PMID:10095079
- Chrna4: (TS19, northern) PMID:10095079; (TS21, northern) PMID:10095079
- Chrna7: (TS19, northern) PMID:10095079; (TS21, northern) PMID:10095079
- Chrnb2 (cholinergic receptor nicotinic beta 2 subunit): (TS19, northern) PMID:10095079; (TS21, northern) PMID:10095079
- Ciao1: (TS21, RNA in situ) PMID:15618518; (TS27, RNA in situ) PMID:15618518
- Cic (capicua transcriptional repressor): (TS27, RNA in situ) PMID:15618518; (TS21, RNA in situ) PMID:15618518
- Cidec: (TS22, RT-PCR) PMID:24391757
- Cited1: (TS27, RNA in situ) PMID:15618518; (TS19, RNA in situ) PMID:24146773; 2 more
- Cited2: (TS27, RNA in situ) PMID:15618518; (TS21, RNA in situ) PMID:15618518
- Cited4: (TS21, RNA in situ) PMID:15618518; (TS27, RNA in situ) PMID:15618518
- Ciz1: (TS20, immunohistochemistry) PMID:22366453
- Ckap5: (TS26, western) PMID:23077057; (TS24, western) PMID:23077057
- Clcf1: (TS26, RT-PCR) PMID:15683542; (TS24, RT-PCR) PMID:15683542
- Clec2d: (TS22, RT-PCR) PMID:24391757
- Clec3b: (TS27, northern) PMID:9705231
- Clip2: (TS27, northern) PMID:9427243; (TS24, northern) PMID:9427243; 4 more
- Clip3: (TS21, RNA in situ) PMID:15618518
- Clk4: (TS17, RT-PCR) PMID:9339371; (TS22, RT-PCR) PMID:9339371
- Clvs1: (TS17, RT-PCR) PMID:16104381
- Cmklr2: (TS25, RT-PCR) PMID:24589776
- Cnbp: (TS14, RNA in situ) PMID:12706888; (TS16, RNA in situ) PMID:12706888
- Cnpy1: (TS19, RT-PCR) PMID:25252942
- Cntfr (ciliary neurotrophic factor receptor): (TS26, RT-PCR) PMID:15683542; (TS24, RT-PCR) PMID:15683542
- Col2a1: (TS11, RNA in situ) PMID:20730911; (TS12, RNA in situ) PMID:20730911; 3 more
- Col3a1: (TS13, RNA in situ) PMID:8785585
- Col6a1: (TS21, RNA in situ) PMID:8806434
- Col6a2 (collagen, type VI, alpha 2): (TS21, RNA in situ) PMID:8806434
- Col6a3: (TS21, RNA in situ) PMID:8806434
- Commd1: (TS13, RNA in situ) PMID:17371845
- Cop1: (TS21, western) PMID:31092598
- Cops5: (TS27, RNA in situ) PMID:15618518; (TS21, RNA in situ) PMID:15618518
- Cops6: (TS27, RNA in situ) PMID:15618518
- Cpe: (TS25, RT-PCR) PMID:27709799; (TS20, RT-PCR) PMID:27709799; 10 more
- Cpgi5563: (TS20, RT-PCR) PMID:31354981
- Cr1l: (TS20, RT-PCR) PMID:8138038; (TS21, RT-PCR) PMID:8138038
- Cr2: (TS20, RT-PCR) PMID:8138038; (TS21, RT-PCR) PMID:8138038
- Crabp1: (TS13, immunohistochemistry) PMID:1351399; (TS22, RNA in situ) PMID:1966045
- Crabp2: (TS24, northern) PMID:2166951; (TS22, RNase protection) PMID:1334737
- Crb1: (TS17, RNA in situ) PMID:11744384; (TS24, RNA in situ) PMID:11744384
- Creb1: (TS21, western) PMID:18228065
- Creb3: (TS27, RNA in situ) PMID:15618518; (TS21, RNA in situ) PMID:15618518
- Creb3l1: (TS21, RNA in situ) PMID:15618518; (TS27, RNA in situ) PMID:15618518
- Creb3l2 (cAMP responsive element binding protein 3-like 2): (TS21, RNA in situ) PMID:15618518
- Crebbp: (TS14, RNA in situ) PMID:19598128; (TS17, western) PMID:15340071; 8 more
- Crhr1: (TS17, RT-PCR) PMID:15690355
- Crip2 (cysteine rich protein 2): (TS21, RNA in situ) PMID:15618518
- Crk: (TS22, western) PMID:7478571; (TS17, western) PMID:7478571; 1 more
- Crkl: (TS17, western) PMID:7478571; (TS20, western) PMID:7478571; 1 more
- Crlf1: (TS24, RT-PCR) PMID:15683542; (TS26, RT-PCR) PMID:15683542
- Crmp1 (collapsin response mediator protein 1): (TS17, RNA in situ) PMID:14720510
- Crx: (TS21, RNA in situ) PMID:15618518; (TS27, RNA in situ) PMID:15618518
- Cryba2: (TS20, RT-PCR) PMID:24249052; (TS13, RT-PCR) PMID:24249052; 1 more
- Crybb1: (TS17, RT-PCR) PMID:24249052; (TS20, RT-PCR) PMID:24249052; 1 more
- Cryga: (TS23, northern) PMID:3792630; (TS21, RT-PCR) PMID:10585769
- Crygb: (TS23, northern) PMID:3792630
- Crygd: (TS23, northern) PMID:3792630
- Crygf: (TS23, northern) PMID:3792630; (TS23, nuclease S1) PMID:3792630
- Csf1r: (TS20, RT-PCR) PMID:10529424; (TS17, RNA in situ) PMID:10381505; 4 more
- Csf3: (TS21, RT-PCR) PMID:8138038; (TS20, RT-PCR) PMID:18371196; 2 more
- Csf3r (colony stimulating factor 3 receptor): (TS20, RT-PCR) PMID:18371196; (TS18, RT-PCR) PMID:18371196
- Csgalnact1: (TS26, western) PMID:20812917
- Csk: (TS20, RT-PCR) PMID:21915273
- Csrp2: (TS27, RNA in situ) PMID:15618518; (TS21, RNA in situ) PMID:15618518
- Csrp3: (TS21, RNA in situ) PMID:15618518
- Ctcf: (TS27, RNA in situ) PMID:15618518; (TS21, RNA in situ) PMID:15618518
- Ctnnal1 (catenin alpha like 1): (TS17, knock-in reporter) PMID:32258033; (TS22, knock-in reporter) PMID:32258033
- Ctnnb1: (TS21, western) PMID:19732765; (TS19, RNA in situ) PMID:19303461; 5 more
- Ctnnd2: (TS24, northern) PMID:9342840
- Cts3 (cathepsin 3): (TS22, RT-PCR) PMID:24391757
- Cts6 (cathepsin 6): (TS22, RT-PCR) PMID:24391757
- Ctsj: (TS22, RT-PCR) PMID:24391757
- Ctsk (cathepsin K): (TS26, RT-PCR) PMID:12652657
- Ctsq: (TS22, RT-PCR) PMID:24391757
- Ctsr: (TS22, RT-PCR) PMID:24391757
- Cttn: (TS21, RNA in situ) PMID:15618518; (TS27, RNA in situ) PMID:15618518
- Cux1: (TS27, RNA in situ) PMID:15618518; (TS16, western) PMID:1363085; 3 more
- Cux2: (TS21, RNA in situ) PMID:15618518; (TS27, RNA in situ) PMID:15618518
- Cx3cl1: (TS17, RT-PCR) PMID:16893423
- Cxcl11: (TS23, RT-PCR) PMID:29164113
- Cxcr3: (TS23, RT-PCR) PMID:29164113
- Cxxc1: (TS27, RNA in situ) PMID:15618518; (TS21, RNA in situ) PMID:15618518
- Cyp26a1: (TS17, RT-PCR) PMID:16893423; (TS17, RT-PCR) PMID:29391420; 1 more
- Cyp26b1: (TS22, RNA in situ) PMID:18927155
- Daam2: (TS20, RNA in situ) PMID:15533824
- Dab1: (TS17, RT-PCR) PMID:22586277; (TS14, western) PMID:9009273; 5 more
- Dach1: (TS21, RT-PCR) PMID:19102749; (TS23, RT-PCR) PMID:19102749; 1 more
- Dach2: (TS23, RT-PCR) PMID:19102749; (TS21, RT-PCR) PMID:19102749
- Dbn1: (TS20, knock-in reporter) PMID:24194600
- Dbx1: (TS21, RNA in situ) PMID:15618518; (TS21, RNase protection) PMID:7811640; 2 more
- Dbx2: (TS21, RNA in situ) PMID:15618518
- Dclk1: (TS22, RT-PCR) PMID:17313568; (TS20, RT-PCR) PMID:17313568; 5 more
- Dcn (decorin): (TS23, RT-PCR) PMID:11820791
- Dct: (TS20, RNA in situ) PMID:7536655
- Dctn1: (TS26, western) PMID:20360680; (TS21, western) PMID:20360680; 2 more
- Dctn2: (TS20, knock-in reporter) PMID:24194600
- Dcx: (TS24, western) PMID:10399932; (TS26, western) PMID:10399932; 3 more
- Ddit3: (TS21, RNA in situ) PMID:15618518; (TS27, RNA in situ) PMID:15618518
- Ddrgk1: (TS20, knock-in reporter) PMID:24194600
- Dennd2a: (TS17, RNA in situ) PMID:15031102
- Dgcr2: (TS15, RNA in situ) PMID:9107688
- Dhfr: (TS20, RNase protection) PMID:1989904; (TS21, RNase protection) PMID:1989904
- Dido1: (TS21, RNA in situ) PMID:15618518
- Dio3: (TS23, northern) PMID:25232934
- Dkk1: (TS15, RT-PCR) PMID:25664857; (TS18, RT-PCR) PMID:15615879; 2 more
- Dlk1: (TS22, northern) PMID:22167198; (TS17, RT-PCR) PMID:16893423
- Dll1: (TS15, RNA in situ) PMID:17116431; (TS15, RNA in situ) PMID:11900971
- Dlx1: (TS27, RNA in situ) PMID:15618518; (TS18, northern) PMID:8812481; 8 more
- Dlx1as: (TS21, RT-PCR) PMID:23415800; (TS20, RNA in situ) PMID:9415433
- Dlx2 (distal-less homeobox 2): (TS20, RNA in situ) PMID:9415433; (TS17, RT-PCR) PMID:20016822; 17 more
- Dlx3: (TS15, RNA in situ) PMID:11069141
- Dlx5: (TS20, northern) PMID:9415433; (TS14, RT-PCR) PMID:20589882; 10 more
- Dlx6: (TS15, RNA in situ) PMID:11069141; (TS20, RNA in situ) PMID:9415433; 1 more
- Dlx6os2: (TS20, RNA in situ) PMID:9415433
- Dmbx1: (TS27, RNA in situ) PMID:15618518; (TS21, RNA in situ) PMID:15618518
- Dmd (dystrophin, muscular dystrophy): (TS21, RNA in situ) PMID:1429837
- Dmpk: (TS20, RT-PCR) PMID:9158137
- Dmrt2: (TS21, RNA in situ) PMID:15618518
- Dmrt3: (TS21, RNA in situ) PMID:15618518
- Dmrta1: (TS21, RNA in situ) PMID:15618518
- Dmrtc1a: (TS21, RT-PCR) PMID:16488114
- Dmtf1: (TS21, RNA in situ) PMID:15618518
- Dmxl1: (TS21, RT-PCR) PMID:41330162
- Dnaja1 (DnaJ heat shock protein family (Hsp40) member A1): (TS16, northern) PMID:1378265; (TS18, northern) PMID:1378265
- Dnmt1: (TS13, RT-PCR) PMID:17931718
- Dnmt3b (DNA methyltransferase 3B): (TS13, immunohistochemistry) PMID:12351185
- Dpf1: (TS24, northern) PMID:10602997; (TS21, RNA in situ) PMID:15618518
- Dpf2: (TS21, RNA in situ) PMID:15618518; (TS24, northern) PMID:10602997; 1 more
- Dpf3: (TS21, RNA in situ) PMID:15618518; (TS27, RNA in situ) PMID:15618518
- Dppa2 (developmental pluripotency associated 2): (TS21, RT-PCR) PMID:16990585
- Dppa4: (TS21, RT-PCR) PMID:16990585
- Drd3: (TS15, RNA in situ) PMID:8601467
- Drg1: (TS18, western) PMID:1280421; (TS16, northern) PMID:1378265; 4 more
- Drgx: (TS21, RNA in situ) PMID:15618518; (TS27, RNA in situ) PMID:15618518
- Dsg2: (TS20, RNA in situ) PMID:9404003
- Dtna (dystrobrevin alpha): (TS25, western) PMID:15261837
- Dtx1: (TS20, RNA in situ) PMID:11731257
- Dusp10: (TS22, RNA in situ) PMID:29445242
- Dusp6 (dual specificity phosphatase 6): (TS15, RNA in situ) PMID:11960712
- Dusp9: (TS14, RNA in situ) PMID:11988087
- Dynll1 (dynein light chain LC8-type 1): (TS22, northern) PMID:22167198
- Dynll2 (dynein light chain LC8-type 2): (TS17, RNA in situ) PMID:15031102
- E2f1: (TS21, RNA in situ) PMID:15618518; (TS27, RNA in situ) PMID:15618518
- E2f2: (TS21, RNA in situ) PMID:15618518
- E2f3: (TS21, RNA in situ) PMID:15618518
- E2f5: (TS21, RNA in situ) PMID:15618518; (TS27, RNA in situ) PMID:15618518
- E2f6: (TS27, RNA in situ) PMID:15618518; (TS21, RNA in situ) PMID:15618518
- E4f1 (E4F transcription factor 1): (TS21, RNA in situ) PMID:15618518; (TS27, RNA in situ) PMID:15618518; 1 more
- Ebf1: (TS27, RNA in situ) PMID:15618518; (TS21, RNA in situ) PMID:15618518
- Ebf2: (TS27, RNA in situ) PMID:15618518; (TS21, RNA in situ) PMID:15618518
- Ebf3: (TS27, RNA in situ) PMID:15618518; (TS21, RNA in situ) PMID:15618518
- Eda: (TS20, RNA in situ) PMID:12972005
- Ednra: (TS15, RNA in situ) PMID:9012511
- Eef1b2: (TS25, RT-PCR) PMID:24589776
- Efemp1: (TS13, RT-PCR) PMID:11741941; (TS15, RT-PCR) PMID:11741941; 1 more
- Efhc1: (TS18, northern) PMID:18164683; (TS18, western) PMID:18164683
- Efl1: (TS17, RNA in situ) PMID:15031102
- Efna4: (TS15, RNA in situ) PMID:8903354
- Efna5 (ephrin A5): (TS17, RNA in situ) PMID:10781950
- Efnb2: (TS18, RNA in situ) PMID:7651410
- Eftud2: (TS17, RNA in situ) PMID:31276534
- Egr2: (TS13, RT-PCR) PMID:15799026
- Egr4: (TS27, RNA in situ) PMID:15618518; (TS21, RNA in situ) PMID:15618518
- Ehd1: (TS17, RNA in situ) PMID:10395801
- Ehhadh: (TS19, northern) PMID:11171065
- Eif2ak4: (TS21, western) PMID:18228065
- Eif2s1 (eukaryotic translation initiation factor 2, subunit 1 alpha): (TS21, western) PMID:18228065
- Eif4h: (TS17, RNA in situ) PMID:15031102
- Eif5: (TS21, RNA in situ) PMID:15618518
- Elavl1: (TS13, RT-PCR) PMID:20589882; (TS14, RT-PCR) PMID:20589882
- Elavl4: (TS15, RNA in situ) PMID:19268448
- Elf1: (TS21, RNA in situ) PMID:15618518; (TS27, RNA in situ) PMID:15618518
- Elf2: (TS27, RNA in situ) PMID:15618518; (TS21, RNA in situ) PMID:15618518
- Elf3: (TS21, RNA in situ) PMID:15618518; (TS27, RNA in situ) PMID:15618518
- Elf5: (TS27, RNA in situ) PMID:15618518; (TS21, RNA in situ) PMID:15618518
- Elk3: (TS21, RNA in situ) PMID:15618518
- Elk4: (TS27, RNA in situ) PMID:15618518; (TS21, RNA in situ) PMID:15618518
- Elovl3 (ELOVL fatty acid elongase 3): (TS21, RT-PCR) PMID:11247667; (TS23, RT-PCR) PMID:11247667; 2 more
- Emp2: (TS15, RNA in situ) PMID:30773261
- Emx1 (empty spiracles homeobox 1): (TS25, RNA in situ) PMID:1352754; (TS21, RNA in situ) PMID:15618518; 1 more
- Emx2: (TS25, RNA in situ) PMID:1352754; (TS13, RT-PCR) PMID:20667915; 6 more
- En1 (engrailed 1): (TS19, RNA in situ) PMID:26340333; (TS20, northern) PMID:2892757; 2 more
- En2: (TS27, RNA in situ) PMID:15618518; (TS26, RNase protection) PMID:9626501; 3 more
- Enah: (TS16, northern) PMID:1420303; (TS23, western) PMID:8861907; 7 more
- Ep300: (TS22, immunohistochemistry) PMID:11963968; (TS20, immunohistochemistry) PMID:11963968; 2 more
- Epas1: (TS23, RNA in situ) PMID:9545558
- Epha2: (TS13, RNA in situ) PMID:7918100
- Epha4: (TS23, knock-in reporter) PMID:20014408; (TS22, western) PMID:10887087
- Epha7: (TS20, RNase protection) PMID:9368721; (TS19, RNA in situ) PMID:8541219; 4 more
- Ephb2 (Eph receptor B2): (TS21, western) PMID:21539827
- Ephb3: (TS24, RT-PCR) PMID:8947026
- Epo: (TS13, RT-PCR) PMID:24309470; (TS17, RT-PCR) PMID:24309470; 2 more
- Ercc3: (TS22, northern) PMID:7805288
- Erf: (TS21, RNA in situ) PMID:15618518
- Erg: (TS21, RNA in situ) PMID:15618518
- Esm1: (TS19, RT-PCR) PMID:38237079
- Esr1: (TS20, RT-PCR) PMID:7592654; (TS17, RT-PCR) PMID:7592654; 3 more
- Esr2: (TS27, RNA in situ) PMID:15618518; (TS21, RNA in situ) PMID:15618518
- Esrp1: (TS13, RNA in situ) PMID:23233200; (TS19, RT-PCR) PMID:33234718
- Esrp2: (TS19, RT-PCR) PMID:33234718
- Esrra (estrogen related receptor, alpha): (TS21, RNA in situ) PMID:15618518
- Esrrb: (TS27, RNA in situ) PMID:15618518; (TS21, RNA in situ) PMID:15618518
- Esrrg: (TS21, RNA in situ) PMID:15618518; (TS27, RNA in situ) PMID:15618518
- Esx1: (TS21, RNA in situ) PMID:15618518; (TS27, RNA in situ) PMID:15618518
- Etnk2: (TS21, RT-PCR) PMID:18755794
- Ets1: (TS21, RNA in situ) PMID:15618518; (TS27, RNA in situ) PMID:15618518
- Ets2: (TS27, RNA in situ) PMID:15618518; (TS21, RNA in situ) PMID:15618518; 1 more
- Etv1: (TS21, RNA in situ) PMID:15618518; (TS27, RNA in situ) PMID:15618518
- Etv3: (TS21, RNA in situ) PMID:15618518; (TS27, RNA in situ) PMID:15618518
- Etv5: (TS21, RNA in situ) PMID:15618518; (TS12, RNA in situ) PMID:11578874; 2 more
- Etv6: (TS21, RNA in situ) PMID:15618518; (TS17, RNA in situ) PMID:15031102
- Evc2: (TS28, immunohistochemistry) PMID:27164562; (TS18, RNA in situ) PMID:12136126
